Norovirus Hu/GII.4/NIHIC18.1/2012/USA protein p48 (gene: POL)
Homo sapiens, Enrichr library Virus-Host PPI P-HIPSTer 2020

Set type: human proteins that interact, or are predicted to interact, with a virus or viral protein
Resource: http://phipster.org/

Genes (41):
APP, ARHGEF11, ARHGEF4, BAG3, BRCA1, CD8A, DAAM1, DIAPH1, EGFR, ELAVL1, ENAH, ESR1, EVL, EZR, FASLG, FBXO11, FMNL1, FN1, GRB2, GSK3B, HSP90AA1, HSP90AB1, HSPA5, ITGA4, MEX3C,
MSN, NPM1, PDE4D, PFAS, SNRPE, SRC, SRPK2, STAT1, STAT3, TARS1, TRIB3, TRIM28, VARS1, VCAM1, WASF1, YLPM1
